Organism: Caenorhabditis elegans
Source: WormBase anatomy annotations

Genes expressed here (7):
- elt-6 (Transcription factor elt-6): WBPaper00040986; WBPaper00004833
- egl-18 (Putative transcription factor egl-18): WBPaper00004833
- hlh-2 (Helix-loop-helix protein hlh-2): WBPaper00002826
- ten-1 (EGF-like domain-containing protein;Teneurin-1;Tox-GHH domain-containing protein): WBPaper00025239
- pal-1 (Homeobox protein pal-1): WBPaper00004499
- mab-5 (Homeobox protein mab-5): WBPaper00040986; WBPaper00001639
- hcp-3 (Histone H3-like centromeric protein hcp-3): uncertain, WBPaper00005281

Genes expressed here: WBPaper00040986 (30):
moe-3 hmg-1.2 dpl-1 dhhc-10 sup-37 dsl-1 fkh-4 lin-26 myrf-2 lsy-27 cep-1 sma-9 T22C8.3 C25D7.10 nob-1 ceh-36 rbm-26 pbrm-1 mir-57 egl-5 die-1 swsn-7 R144.3 cdc-5L egl-27
nhr-67 ceh-43 ceh-41 ceh-21 saeg-2

Structure: ABplppppp
embryonic cell
Identifier: WBbt:0006574
Parent terms: is a embryonic cell
